Organism: Mus musculus
Source: miEAA, miRTarBase mature

microRNAs (1):
mmu-miR-541-5p

microRNA set: Rnf181
